Set: endosome to lysosome trafficking defective WBPhenotype:0001754
Species: Caenorhabditis elegans
Database: WormEnrichr library Phenotypes WormBase 2018
Set type: genes associated with a phenotype

Genes (9):
unc-108, sorf-1, vps-45, sorf-2, arl-8, sand-1, chat-1, tat-1, 21ur-15445
